# ELK1 (ETS transcription factor ELK1) (part 2 of 3)

Organism: Homo sapiens
Source: UniBind robust binding sites
Method: ChIP-seq peaks with a well-placed motif match, within 1000 bases of a transcription start site; from most of the collection's experiments

Genes with a site, most supported first, continued:
ZSCAN22, LOC105372480, ZNF324B, ZNF324, SLC27A5, AC012313.9, CHMP2A, UBE2M, ENSG00000267858, TRAPPC12, RNASEH1, RNASEH1-DT, ENSG00000286905, ITGB1BP1, CPSF3, SMC6, GEN1, WDR35, WDR35-DT, HS1BP3, ATAD2B, UBXN2A, GTF3C2, GTF3C2-AS2, ZNF513,
PPM1G, ZNF512, ENSG00000259080, YIPF4, RMDN2, HNRNPLL, THADA, SRBD1, CRIPT, PIGF, USP34, USP34-DT, PPP3R1, AC017083.1, PCBP1, PCBP1-AS1, STAMBP, INO80B, INO80B-WBP1, MOGS, AC005041.5, MRPL53, AUP1, HTRA2, GCFC2,
AC005034.6, USP39, C2orf68, CHMP3, EIF2AK3, EIF2AK3-DT, RPIA, SNRNP200, LIPT1, ENSG00000273155, GCC2, SEPTIN10, SOWAHC, POLR1B, ACTR3, AC110769.2, ERCC3, AC068282.1, MCM6, SPOPL, ENSG00000228043, ORC4, MBD5, METTL5, SP3,
ENSG00000289296, MTX2, PDE11A, RBM45, ITGAV, OSGEPL1, OSGEPL1-AS1, DNAH7, GTF3C3, COQ10B, HSPE1, HSPD1, HSPE1-MOB4, CFLAR, RAPH1, ATIC, RPL37A, RPL37A-DT, RNF25, STK36, CHPF, TMEM198, DIS3L2, ASB1, AC016999.1,
CAPN10, CAPN10-DT, STK25, ENSG00000289555, ZNF343, ENSG00000256566, IDH3B, ENSG00000228293, SMIM26, ENSG00000284776, CFAP61, CRNKL1, GZF1, XKR7, RALY, RALY-AS1, GGT7, UQCC1, CPNE1, RBM12, ROMO1, NFS1, RAB5IF, SNHG17, YWHAB,
AL008725.1, PIGT, TP53RK, ENSG00000271784, PARD6B, ZFP64, ADRM1, DIDO1, GID8, NKAIN4, ARFGAP1, RTEL1-TNFRSF6B, RTEL1, TPD52L2, ENSG00000268858, ENSG00000290226, ATP5PF, GABPA, GART, SON, HLCS, HLCS-AS1, VPS26C, AP001412.1, UBE2G2,
ENSG00000236519, PTTG1IP, ENSG00000289009, BCL2L13, ATP6V1E1, PEX26, AC016027.1, ENSG00000288683, ENSG00000260924, ENSG00000289481, HIRA, MRPL40, TANGO2, YDJC, PPIL2, MAPK1, ZNF70, AP1B1, ENSG00000290778, RNF185, MIR3928, JOSD1, MIEF1, EP300, MIR1281,
PHF5A, ACO2, PMM1, CCDC134, TBC1D22A, TRCR1, CHKB, CHKB-DT, MTMR14, OGG1, ATG7, XPC, LSM3, RAB5A, EFHB, RPL15, NKIRAS1, SLC4A7, CMC1, MLH1, EPM2AIP1, ZNF620, ULK4, LZTFL1, AC099782.2,
ELP6, SMARCC1, CCDC51, TMA7, ARIH2, ARIH2OS, DALRD3, APEH, ZNF654, LOC128031834, TOMM70, LNP1, PCNP, ZBTB11, ZBTB11-AS1, CIP2A, DZIP3, COX17, RPN1, COPG1, RPL32P3, ATR, DHX36, SLC33A1, ENSG00000284952,
LOC105374174, SSR3, ZMAT3, MFN1, TRA2B, PCYT1A, FBXO45, WDR53, SENP5, ENSG00000289446, UVSSA, LETM1, RNF4, ACOX3, TRMT44, DHX15, SMIM20, UGDH, UGDH-AS1, SLC30A9, SCFD2, GRSF1, SDAD1, NUP54, ENSG00000286074,
SEC31A, SMARCAD1, SMARCAD1-DT, GSTCD, INTS12, GAR1, GAR1-DT, METTL14, METTL14-DT, ENSG00000151611, FRG1, FRG1-DT, C5orf22, DROSHA, GOLPH3, ENSG00000272086, NIPBL, NIPBL-DT, NUP155, C5orf34, AC114956.1, DEPDC1B, ENSG00000287434, SMIM15, ENSG00000251279,
AK6, RAD17, TAF9, BTF3, ENSG00000272525, ANKRA2, UTP15, XRCC4, TMEM167A, TMEM161B, TMEM161B-DT, ARB2A, ARB2A-DT, RFESD, SLC25A46, SRP19, ATG12, AP3S1, SNX24, RAPGEF6, TCF7, HNRNPA0, CYSTM1, SRA1, DIAPH1,
ENSG00000228737, RNF14, YIPF5, KCTD16, LARS1, FBXO38, ENSG00000247199, TCOF1, RPS14, RARS1, LINC01366, NOP16, HIGD2A, GRK6, RMND5B, MAML1, MIR4638, ENSG00000271361, ENSG00000288612, RIOK1, CAGE1, BLOC1S5, BLOC1S5-TXNDC5, NOL7, ENSG00000261071,
H4C3, H1-4, ENSG00000291338, H4C8, ENSG00000289447, ENSG00000226314, TRIM39, HCG18, ENSG00000270604, ABCF1, ENSG00000290047, HCG20, VARS1, WHR1, DXO, MIR219A1, RING1, ENSG00000288751, B3GALT4, CUTA, ZBTB9, ENSG00000274259, LEMD2, TAF11, ANKS1A,
PPIL1, NFYA, OARD1, BYSL, MED20, ENSG00000288721, RPL7L1, PEX6, CUL7, YIPF3, POLR1C, GTPBP2, MRPS18A, HSP90AB1, NFKBIE, SUPT3H, CENPQ, MMUT, EFHC1, PRIM2, LMBRD1, ORC3, RARS2, AKIRIN2, RNGTT,
ENSG00000280277, ENSG00000289931, UFL1, ENSG00000233797, NDUFAF4, COQ3, OSTM1, SNX3, ENSG00000286562, TRMT11, BCLAF1, LOC124901408, PEX7, CCDC28A, CCDC28A-AS1, VTA1, NMBR, SF3B5, DCPH1, RMND1, TMEM181, MRPL18, TCP1, SFT2D1, LOC100289495,
TBP, PDCD2, AC072054.1, FBXL18, EIF2AK1, AC004895.1, ZNF316, ENSG00000290835, RPA3, UMAD1, ENSG00000283549, TAX1BP1, TAX1BP1-AS1, GARS1, ENSG00000196295, DPY19L1, ENSG00000287249, HERPUD2, HERPUD2-AS1, DBNL, ENSG00000288746, CHCHD2, ENSG00000289015, RABGEF1, AC027644.3,
TMEM248, BCL7B, RFC2, LINC03009, CCZ1P1, ENSG00000284707, TECPR1, ARPC1A, ENSG00000284292, LOC105375421, ZBED8L, ZNF655, ENSG00000272647, ZSCAN21, PPP1R35, PPP1R35-AS1, MOSPD3, POP7, SRRT, NAPEPLD, DNAJC2, PSMC2, ENSG00000235354, CBLL1, CBLL1-AS1,
DNAJB9, THAP5, TES, ENSG00000279086, RBM28, RNU7-27P, CALU, TMEM209, SSMEM1, KDM7A, KDM7A-DT, TPK1, ZNF425, RN7SL521P, CHPF2, XRCC2, MTMR9, AF131216.4, BIN3, TRIM35, PTK2B, CCDC25, RNU6-1276P, LEPROTL1, ENSG00000289334,
ERLIN2, LOC102723701, GOLGA7, SLC20A2, SMIM19, THAP1, ENSG00000286837, FNTA, ATP6V1H, TCEA1, RPS20, SNORD54, ENSG00000253603, RRS1, RRS1-DT, MYBL1, VCPIP1, C8orf44-SGK3, ELOC, PEX2, ENSG00000288756, RMDN1, DECR1, TMEM67, RPL30,
ENSG00000288752, NUDCD1, ENY2, AC068228.3, FAM91A1, TYW2, NSMCE2, WASHC5, AC083843.2, ENSG00000289405, TOP1MT, ZNF623, SHARPIN, SLC33A2, C8orf82, RPL8, MIR6850, ZNF517, ENSG00000232104, PLPP6, AK3, AL353151.2, DNAI1, FAM219A, ENSG00000288586,
CREB3, TLN1, MIR6853, GBA2, RGP1, ZBTB5, TOMM5, ENSG00000256966, PTAR1, CKS2, MIRLET7A1HG, ERCC6L2-AS1, ERCC6L2, TSTD2, NCBP1, TBC1D2, ERP44, INVS, TEX10, RNF20, PGAP4, ALAD, ZBTB26, GAPVD1, DPM2,
BBLN, ZER1, C9orf78, USP20, UCK1, TTF1, RNU6ATAC, UBAC1, DNLZ, RABL6, TMEM203, NDOR1, TUBB4B, NELFB, AKAP17A, RPS6KA3, UXT, UXT-AS1, RBM3, AC115618.1, KDM5C, LAS1L, IGBP1, OGT, PGK1,
SLC25A53, NXT2, ALG13, WDR44, SLC25A5, SLC25A5-AS1, CUL4B, UTP14A, VMA21, AF274853.1, IDH3G, SSR4, NAA10, FUNDC2, VAMP7, C1orf159, SDF4, B3GALT6, INTS11, CPTP, SKI, PEX10, GFOD3P, CEP104, DFFB,
CAMTA1, ENSG00000237436, VAMP3, H6PD, RNU5E-1, AL021155.5, MFN2, AL096840.2, FHAD1, ZBTB17, CROCCP2, UBXN10, HNRNPR, ELOA, MTFR1L, AL020996.1, PIGV, KDF1, RCC1, SNHG3, AL360012.1, RNU11, PEF1, ENSG00000235790, AC114488.3,
AL354919.2, KHDRBS1, HDAC1, RBBP4, TSLIG1, ZSCAN20, C1orf216, AGO1, MYCBP, ENSG00000273637, P3H1, ZNF691, ZNF691-DT, DMAP1, EFCAB14, LINC00853, ENSG00000225506, NRDC, TTC4, ATG4C, JAK1, SERBP1, LRRC40, SRSF11, RABGGTB,
SNORD45C, ZZZ3, BCAR3, MIR760, AL049796.1, SNX7, ENSG00000280040, AC104506.1, SLC25A24, AL359258.2, ENSG00000280186, AL450468.2, LRIF1, AL360270.3, DDX20, LOC101928718, DCLRE1B, AP4B1, POLR3C, RNF115, LIX1L-AS1, RBM8A, ENSG00000280778, ENSG00000289565, POLR3GL,
ANKRD34A, SF3B4, OTUD7B, TARS2, PSMD4, PSMB4, MRPL9, OAZ3, SPRR2C, UBAP2L, LTAP1, FLAD1, SLC50A1, DPM3, TMEM79, BCAN-AS2, METTL25B, ISG20L2, ETV3, AIM2, USF1, ENSG00000289121, UFC1, UHMK1, NUF2,
RGS5, LOC127814295, RABGAP1L, RABGAP1L-DT, NPL, DHX9, ENSG00000287808, EDEM3, ZNF281, RABIF, ADIPOR1, RCOR3, LYPLAL1, LYPLAL1-DT, TAF1A, TAF1A-AS1, SDE2, ENSG00000289341, ACBD3, ZNF678, GUK1, IBA57, COG2, NTPCR, COA6,
COA6-AS1, EXO1, ENSG00000288723, ZNF669, PROSER2-AS1, ENSG00000289920, DCLRE1C, DNAJC1, AL160291.1, KIF5B, CCDC7, ENSG00000286409, CUL2, CREM, AL392046.1, SNORD3J, ERCC6, CSTF2T, RTKN2, LOC124902439, HERC4, SGPL1, ENSG00000289738, NDST2, ENSG00000272916,
SAMD8, VDAC2, FRA10AC1, SLC35G1, ZNF518A, AC021037.1, RRP12, AL355490.2, R3HCC1L, POLL, DPCD, HPS6, NOLC1, SFR1, ITPRIP, RAB11FIP2, CASC2, INPP5F, SEC23IP, WDR11, WDR11-DT, HMX3, BUB3, UROS, CHID1,
MRPL17, ZNF215, AC087280.2, ENSG00000286959, PARVA, RPS13, PIK3C2A, FANCF, KIF18A, METTL15, DNAJC24, DCDC1, CSTF3, CSTF3-DT, ALKBH3, ENSG00000246250, NR1H3, ACP2, PSMC3, SLC43A1, CLP1, ZDHHC5, SELENOH, ENSG00000254732, MRPL16,
INCENP, AP002793.1, TUT1, ENSG00000255508, MTA2, GANAB, SNORA57, CSKMT, ENSG00000255432, C11orf98, TTC9C, HNRNPUL2, HNRNPUL2-BSCL2, TMEM179B, AP001160.3, OTUB1, FERMT3, MEN1, ARL2, ARL2-SNX15, ENSG00000289259, PCNX3, MUS81, CCDC85B, SART1,
FCHSD2, PCF11, CTSC, LOC101929174, PANX1, PIH1D2, NKAPD1, TIMM8B, SDHD, ENSG00000255292, ARCN1, RPS25, TRAPPC4, ENSG00000283704, HYOU1, ENSG00000289553, TBCEL, HSPA8, AP000926.2, FYRD1, ROBO3, APLP2, RAD52, TIGAR, LTBR,
GAPDH, ENSG00000255966, RNU7-1, M6PR, BORCS5, LOH12CR2, RECQL, GOLT1B, DNAI7, ETFRF1, TM7SF3, KLHL42, MANSC4, IPO8, AC012673.1, ALG10B, GXYLT1, TWF1, ENSG00000273015, ENSG00000289229, ENSG00000258017, BCDIN3D, CERS5, HOXC9, GTSF1,
BLOC1S1, ENSG00000258311, RPL41, NEMP1, MON2, HELB, NUP107, LOC100507250, AC020656.2, ZFC3H1, THAP2, ATXN7L3B, AC025257.1, BBS10, EEA1, NEDD1, ENSG00000257489, GOLGA2P5, WASHC3, ENSG00000258072, SART3, TRAFD1, POP5, P2RX4, VPS33A,
ENSG00000256861, DENR, ARL6IP4, SBNO1, SBNO1-AS1, MIR8072, ATP6V0A2, UBC, MIR5188, PUS1, ENSG00000255992, ZNF268, IL17D, AL161772.1, GTF3A, BRCA2, ZAR1L, SUPT20H, MRPS31, DLEU2, AL137060.3, WDFY2, DHRS12, ENSG00000231856, MRPS31P5,
SUGT1, SUGT1-DT, NDFIP2, NDFIP2-AS1, TGDS, STK24, ENSG00000224418, CARS2, PRECSIT, UPF3A, METTL17, LRP10, NGDN, DCAF11, NRL, G2E3, SCFD1, HECTD1, SRP54, ENSG00000258704, ENSG00000151327, PPP2R3C, PRORP, ENSG00000258790, PSMA6,
DORIP1, ENSG00000258633, KLHL28, TOGARAM1, PSMC6, GMFB, SOCS4, WDHD1, PPP2R5E, ENSG00000261242, CHURC1-FNTB, CHURC1, DCAF5, AL391262.1, COQ6, FAM161B, ABCD4, DLST, TMED10, AL691403.2, FOS, GPATCH2L, AC016526.4, ANGEL1, CIPC,
ENSG00000259164, ADCK1, TDP1, GLRX5, SNHG10, ZNF839, ENSG00000289862, MARK3, TRMT61A, ENSG00000260285, ATP5MJ, PACS2, BRF1, MEIS2, SRP14, SRP14-DT, KNSTRN, VPS18, RPAP1, UBR1, TMEM62, SPPL2A, ARPP19, LINC03065, TRIP4,
ZNF609, SPG21, CLPX, SLC24A1, INTS14, FEM1B, ENSG00000260657, THAP10, LRRC49, ARIH1, ENSG00000261423, SCAMP5, IMP3, LOC101929408, HMG20A, PEAK1, MTHFS, AC015871.7, ENSG00000259642, EFL1, SAXO2, RAMAC, DET1, ENSG00000173867, AEN,
GDPGP1, CIB1, ENSG00000284626, ZNF774, IQGAP1, CHD2, MIR3175, NR2F2, MIR1469, AXIN1, MRPL28, WDR90, ENSG00000228201, CRAMP1, IFT140, NUBP2, SPSB3, ATP6V0C, ENSG00000259784, PAQR4, AC004233.3, LOC124900372, ZNF213, ZNF213-AS1, ATF7IP2,
NUBP1, ENSG00000289073, CLEC16A, SNX29, NPIPB2, NDE1, MARF1, MIR484, NDUFAB1, CLN3, ENSG00000261832, RABEP2, QPRT, KIF22, ZNF48, ZNF747, ZNF747-DT, ENSG00000261459, FBRS, PHKG2, STX4, CHD9, CIAO2B, CES2, PSMB10,
ENSG00000261884, SLC7A6, NFAT5, MIR1538, EXOSC6, VAC14, DHODH, ADAT1, C16orf46, ENSG00000245059, GCSH, ENSG00000260643, ENSG00000284512, MLYCD, GSE1, GINS2, APRT, SPATA2L, VPS9D1, ZNF276, NUP88, RPAIN, DERL2, MIS12, TMEM102,
ZBTB4, ENSG00000181222, SCO1, ADPRM, ZNF18, ENSG00000289910, COPS3, DRG2, ALKBH5, DHRS7B, TNFAIP1, IFT20, PIGS, BLTP2, TRAF4, AC010761.2, FAM222B, CRLF3, TEFM, RAD51D, MIR4734, AC006449.6, MIEN1, ORMDL3, LRRC3C,
AC090844.2, RAB5C, ENSG00000267261, ENSG00000267658, BECN1, MIR6781, TMUB2, ASB16-AS1, EFTUD2, DNAAF19, NMT1, DCAKD, ENSG00000233483, ENSG00000267278, ENSG00000262879, SP2, ENSG00000264920, CDK5RAP3, UBE2Z, ENSG00000248278, ANKRD40, MBTD1, UTP18, PCTP, TRIM37,
LOC124904039, DHX40, DCAF7, ENSG00000288894, STRADA, C17orf58, ABCA5, NAT9, SLC38A12, FDXR, UNC13D, ACOX1, TEN1, TEN1-CDK3, EXOC7, CANT1, TBC1D16, CCDC40, RENO1, HGS, ARL16, CCDC57, AC132872.1, LINC01970, AFG3L2,
IMPACT, HDHD2, CFAP53, TXNL1, ZNF407, ZNF407-AS1, CTDP1, CTDP1-DT, AC068473.5, PLK5, AC027307.1, REXO1, PLEKHJ1, SF3A2, MIR6789, SLC39A3, ENSG00000267001, SGTA, MFSD12, AC005786.2, CACTIN, SH3GL1, TIPE1, RPL36, CLPP,
AC011491.3, MIR6791, ENSG00000289255, ENSG00000283108, RAVER1, AC114271.1, KRI1, SMARCA4, ZNF700, ENSG00000267179, WDR83OS, ENSG00000269590, RNASEH2A, FARSA, ZSWIM4, BRME1, CC2D1A, GIPC1, NDUFB7, RAB8A, GTPBP3, FCHO1, ENSG00000269145, GDF15, REX1BD,
UPF1, SUGP2, ARMC6, ENSG00000064489, RFXANK, ENSG00000213999, BORCS8, ZNF93, C19orf12, ENSG00000289030, URI1, GPATCH1, GARRE1, ZNF599, COX6B1, PROSER3, ALKBH6, ENSG00000248101, LOC101927572, ZNF790, ZNF875, CATSPERG, SARS2, MRPS12, ENSG00000288919,
ITPKC, COQ8B, SNRPA, ACTMAP, AXL, EXOSC5, BCKDHA, ZNF223, ZNF284, ZNF225-AS1, ZNF225, ZNF234, ENSG00000289428, PPP1R37, ENSG00000267348, DMWD, SYMPK, IRF2BP1, CCDC61, SLC1A5, AP2S1, ARHGAP35, ZC3H4, INAFM1, LIG1,
ZSWIM9, PPP1R15A, PPFIA3, C19orf73, ALDH16A1, RPL13A, CLDND2, ENSG00000269403, ZNF175, ENSG00000289967, ZNF432, AC011468.5, ZNF888, ENSG00000269646, MYADM, ENSG00000228323, PRPF31, TFPT, MBOAT7, TSEN34, SYT5, PPP6R1, ZNF579, ZNF524, FIZ1,
ZNF549, ZNF416, ZNF530, ZNF551, ENSG00000269026, ZNF586, ZNF256, ZNF584, ENSG00000232098, MZF1, RPL23AP79, ADI1, LOC124907725, TAF1B, NOL10, RN7SL832P, DDX1, RAD51AP2, SLC35F6, HEATR5B, GPATCH11, MAP4K3, MAP4K3-DT, AC010883.3, PREPL,
CAMKMT, LINC02583, LOC124906002, ENSG00000284608, FOXN2, LOC105374593, PSME4, RPS27A, CLHC1, ENSG00000202344, ENSG00000272180, AHSA2P, LOC107985767, ENSG00000289855, LOC105369167, ARHGAP25, GMCL1, TIMCC, AC022201.2, CCT7, EGR4, RNF181, ENSG00000288858, COX5B, MITD1,
MRPL30, PDCL3, RPL31, AC016738.1, ACTR3-AS1, EPB41L5, RALB, RNU4ATAC, ENSG00000265451, CLASP1, NIFK-AS1, NIFK, POLR2D, PLEKHB2, DARS1, DARS1-AS1, ACVR2A, NR4A2, PSMD14, PSMD14-DT, NOSTRIN, FASTKD1, TLK1, DYNC1I2, CIRSR,
SCRN3, IFT70B, IFT70A, CWC22, ITPRID2, ENSG00000260742, ZC3H15, NEMP2, NEMP2-DT, CCDC150, ENSG00000282836, MARS2, CYP20A1, ENSG00000289294, METTL21A, USP37, CNOT9, MIR153-1, MFF, MFF-DT, TRIP12, FBXO36, NUCLEOLIN, COPS7B, SCLY,
PER2, ENSG00000283635, ANKMY1, DUSP28, LINC03100, ENSG00000291147, SDCBP2, SDCBP2-AS1, ITPA, ENSG00000289494, CDC25B, TASP1, MCTS2, TPX2, ENSG00000289492, TM9SF4, KIF3B, ENSG00000287850, ASXL1, ZNF341, LOC124904890, EDEM2, ERGIC3, AL035420.3, RBL1,
AL136172.1, RALGAPB, ACOT8, ZSWIM3, ZMYND8, ENSG00000289848, NCOA3, SPATA2, PTPN1, AURKA, CSTF1, RAE1, STX16, STX16-NPEPL1, ENSG00000130703, RPS21, RPS21-DT, SETD4, ENSG00000236677, PRDM15, RSPH1, RSPH1-DT, WDR4, PKNOX1, CFAP410,
AP001062.2, C21orf58, IL17RA, GP1BB, COMT, TXNRD2, P2RX6, ENSG00000284130, TOP3B, ENSG00000233720, PRAME, PRAME-AS, SNRPD3, GUCD1, GGT1, SF3A1, CCDC157, LIMK2, SFI1, EIF3D, ENSG00000100101, NOL12, POLR2F, C22orf23, PICK1,
TOMM22, ENSG00000228274, ST13, XPNPEP3, POLR3H, PACSIN2, MCAT, NUP50, NUP50-DT, GTSE1, GTSE1-DT, TRMU, LINC00898, EPIC1, DENND6B, NCAPH2, LMF2, LOC124906209, CPNE9, VHL, CHCHD4, TMEM43, CCDC174, UBP1, PDCD6IP,
PDCD6IP-DT, VILL, ACAA1, SLC25A38, AC104850.2, ZNF621, ENSG00000186448, ENSG00000233509, ZNF35, SACM1L, ENSG00000230530, DHX30, IP6K2, SLC25A20, NICN1, ENSG00000283189, TRAIP, RBM6, MIR5787, GNAI2, TUSC2, PARP3, RRP9, GLT8D1, SPCS1,
SLC25A26, SHQ1, ARL6, SENP7, SLC35A5, ATG3, POLQ, ATP2C1, FOXL2, FOXL2NB, ZBTB38, GMPS, TIPARP, LINC00886, ENSG00000240875, GFM1, IFT80, SMC4, PDCD10, SERPINI1, PIK3CA, PIK3CA-DT, NDUFB5, MRPL47, ENSG00000288698,
PARL, RPSAP31, ENSG00000283765, ALG3, EEF1AKMT4, EEF1AKMT4-ECE2, PSMD2, POLR2H, MAGEF1, LOC107986163, LSG1, TFRC, RNF168, ENSG00000232065, CTBP1, CTBP1-DT, TNIP2, STX18, STX18-AS1, MAN2B2, RFC1, TMEM33, ENSG00000249771, GUF1, COMMD8,
LOC107986277, CEP135, REST, MOB1B, MOB1B-AS1, MTHFD2L, AC093677.2, USO1, STPG2, RPL34, RPL34-DT, AP1AR, ENSG00000260526, ZGRF1, LARP7, ARLN, PLK4, ELMOD2, PRMT9, LRBA, FBXW7, MIR4453HG, MIR4453, DDX60L, AADAT,
FBXO8, CEP44, SPATA4, AGA, CENPU, SNX25, CFAP97, LRP2BP, ANKRD37, ENSG00000248925, PDCD6, PDCD6-AHRR, ENSG00000188002, SDHAP3, ZNF622, ENSG00000289112, TARS1, ENSG00000249572, TMEM267, AC114956.3, TRIM23, TRAPPC13, SHLD3, MAST4, ENSG00000229666,
ENSG00000248884, CDK7, AP3B1, AC026726.1, COX7C, ARRDC3-AS1, FAM174A, FAM174A-DT, LOC105379109, ENSG00000224032, SNORA13, DCP2, COMMD10, ENSG00000271918, CSNK1G3, ENSG00000288766, LMNB1, LMNB1-DT, C5orf63, ENSG00000279446, LYRM7, HSPA4, AC113410.4, DDX46, HSPA9,
WDR55, ENSG00000288892, NR3C1, MIR145, MIR378A, SLC36A1, MFAP3, FAM114A2, CLINT1, TTC1, MAT2B, LMAN2, DDX41, N4BP3, LINC01962, ENSG00000250222, AC008443.9, ENSG00000233937, SERPINB1, TFAP2A-AS2, TMEM14B, TMEM14B-DT, ENSG00000272162, SIRT5, RANBP9,
C6orf62, LINC02828, HCG11, HMGN4, H4C9, ENSG00000290032, ZSCAN16, ZSCAN31, ENSG00000289467, ENSG00000290051, ZKSCAN3, ZSCAN12, ZNF311, PRR3, GNL1, MRPS18B, PPP1R10, TUBB, NFKBIL1, ATP6V1G2, ATP6V1G2-DDX39B, SNORD48, SNHG32, GPSM3, SYNGAP1,
ZNF76, RPL10A, KCTD20, PXT1, PEX39, ABCC10, SMAP1, PNISR, ENSG00000228506, ATG5, AFG1L, GTF3C6, MCM9, AL137009.1, SERINC1, PKIB, ENSG00000279114, MAP7, MAP7-AS1, LOC124900217, PEX3, ADAT2, RNA5SP221, TAB2, TFB1M,
CHLSN, ZFAND2A, ZFAND2A-DT, GNA12, AP5Z1, RBAK, RBAK-RBAKDN, RNF216, MIOS, ENSG00000272894, FKBP14, COA1, DDX56, PPIA, HUS1, SEC61G, SEC61G-DT, ENSG00000227910, ENSG00000287588, ZNF138, RABGEF1P1, NSUN5, ENSG00000225969, ENSG00000105793, ENSG00000280440,
ANKIB1, KRIT1, ENSG00000285953, ENSG00000289027, SDHAF3, ASNS, LAMTOR4, ENSG00000288976, TRAPPC14, UFSP1, PMPCB, ENSG00000228393, KMT2E, ENSG00000239569, SYPL1, PNPLA8, LSM8, ZC3HC1, SLC35B4, CREB3L2, UBN2, MKRN1, KRABD3, ABCB8, SLC4A2,
PAXIP1, PAXIP1-DT, ESYT2, TNKS, XKR6, CTSB, TUSC3, TNFRSF10B, TNFRSF10B-AS1, CHMP7, EXTL3, EXTL3-AS1, PLPBP, BRF2, RAB11FIP1, BAG4, LSM1, TGS1, TMEM68, ENSG00000245910, CSPP1, COPS5, GDAP1, AC103952.1, IMPA1,
RIPK2, PARAIL, OSGIN2, PABPC1, RRM2B, ENSG00000246263, TAF2, AP005717.2, C8orf76, ATAD2, RNF139, RNF139-DT, CHRAC1, SLC45A4, LOC101928087, ENSG00000289411, EEF1D, TIGD5, ENSG00000181135, HGH1, FBXL6, SLC52A2, ADCK5, ZNF7, DOCK8,
SMARCA2, PUM3, ENSG00000289552, HAUS6, ENSG00000288583, MELK, SMC5, ENSG00000268364, QNG1, AOPEP, AL157936.1, ENSG00000158169, DNAJC25, DNAJC25-GNG10, LRRC37A5P, INIP, FKBP15, SLC31A1, TMEM268, RBM18, MRRF, ZBTB6, PSMB7, MAPKAP1, TTC16,
PTRH1, PTGES2, PTGES2-DT, CIZ1, GOLGA2, SWI5, TRUB2, COQ4, URM1, GPR107, ENSG00000289226, GTF3C4, DDX31, TSC1, GFI1B, MIR548AW, GTF3C5, LOC105376306, REXO4, TMEM250, EGFL7, TPRN, EXD3, NOXA1, EHMT1,
ARRDC1-AS1, TCEANC, KLHL15, EIF2S3, TAB3, MED14, ENSG00000234636, USP9X, USP11, ELK1, TBC1D25, SLC35A2, WDR45, ENSG00000288053, MAGED1, GNL3L, SPIN3, KIF4A, PDZD11, TAF1, ATP7A, ENSG00000248503, CSTF2, PSMD10, ATG4A,
RNF113A, NDUFA1, ENSG00000235189, RTL8A, EOLA2, EOLA2-DT, MTMR1, ABCD1, BCAP31, IKBKG, G6PD, ENSG00000272438, AGRN, SLC35E2B, ENSG00000289610, RNF207, ENSG00000226944, GPR153, PLEKHG5, Z98884.1, PARK7, ENO1, ENO1-AS1, TMEM201, CTNNBIP1,
MTOR, MAD2L2, PRDM2, TMEM51, TMEM51-AS1, AGMAT, BX284668.6, ENSG00000290122, PAX7, CAPZB, TMCO4, ENSG00000236216, CDC42, ENSG00000285752, ZNF436, ZNF436-AS1, PITHD1, ELOA-AS1, FUCA1, SRSF10, ENSG00000284657, TMEM50A, ENSG00000259984, MAN1C1, PAFAH2,
CNKSR1, UBXN11, DHDDS, ENSG00000289452, AHDC1, STX12, AL020997.2, RPA2, LINC01756, AL109945.1, BSDC1, AK2, NCDN, KIAA0319L, THRAP3, STK40, BMP8B, LOC101929536, ZFP69, HIVEP3, ZMYND12, PPCS, CCDC30, C1orf50, ENSG00000283580,
C1orf210, CDC20, CDC20-DT, CCDC24, TMEM53, ARMH1, KIF2C, DYNLT4, BTBD19, ENSG00000290041, RNU5E-6P, LINC01144, PRDX1, AKR1A1, GPBP1L1, TMEM69, KLHL27, POMGNT1, LRRC41, UQCRH, FAAH, OSBPL9, ZFYVE9, CC2D1B, AL513218.2,
ECHDC2, ENSG00000230138, NDC1, YIPF1, TCEANC2, TMEM59, OMA1, AL035411.3, PATJ, ENSG00000271200, ENSG00000288804, LEPR, LEPROT, SLC35D1, LRRIQ3, FPGT, FPGT-TNNI3K, ADGRL2, C1orf52, KYAT3, RBMXL1, ZNF644, BTBD8, TMED5, CCDC18,
ABCD3, AC118469.2, PRMT6, EEIG2, PRPF38B, ENSG00000290126, STXBP3, SORT1, PSMA5, CYB561D1, EPS8L3, RBM15, RBM15-AS1, CTTNBP2NL, TRIM33, BCAS2, WDR3, GDAP2, PHGDH, ZNF697, RNVU1-15, RNVU1-14, AC245014.3, PEX11B, GNRHR2,
RNVU1-8, CHD1L, ACP6, NBPF11, RNVU1-27, VPS45, ENSG00000285184, RPRD2, PRUNE1, MINDY1, C1orf56, S100A1, S100A13, TPM3, PMVK, AL451085.1, SCAMP3, CLK2, RUSC1, RUSC1-AS1, SYT11, LAMTOR2, UBQLN4, TSACC, CCT3,
ARHGEF11, IFI16, PIGM, PFDN2, NIT1, SFT2D2, ATP1B1, METTL13, Z97198.1, DARS2, CENPL, ASTN1, ENSG00000289432, CEP350, AL353708.1, STX6, MR1, RGL1, ARPC5, TSEN15, C1orf21, C1orf21-DT, IVNS1ABP, ENSG00000273004, RO60,
UCHL5, CAMSAP2, PHLDA3, CSRP1, CSRP1-AS1, KLHL12, TMCC2, AC244034.2, NSL1, TATDN3, FLVCR1, FLVCR1-DT, RPS6KC1, SMYD2, GPATCH2, SPATA17, RAB3GAP2, DISP1, TP53BP2, ENSG00000288999, NVL, LBR, PARP1, LOC124904530, PSEN2,
ENSG00000288674, LOC101927401, TRIM11, AL139288.1, H2AC25, H2BC26, RAB4A, RAB4A-AS1, NUP133, ENSG00000223635, MAP10, TARBP1, ENSG00000289377, LINC01348, FH, OPN3, CHML, AL133390.1, MAP1LC3C, ADSS2, DRC8, SMYD3, ZNF496, ZNF496-DT, ENSG00000289728,
ZNF672, ZNF692, ZNF692-DT, ENSG00000234556, PFKFB3, KIN, ATP5F1C, DHTKD1, CAMK1D, ENSG00000203414, ENSG00000237540, RPP38, RPP38-DT, COMMD3, COMMD3-BMI1, OTUD1, AL512603.2, ZEB1, ZEB1-AS1, LOC124906892, EPC1, EPC1-AS1, ENSG00000233825, ZNF33A, ENSG00000285712,
CCDC6, ADO, NRBF2, CTNNA3, HNRNPH3, PBLD, RUFY2, HK1, TACR2, FAM241B, AIFM2, ADAMTS14, DDIT4-AS1, NUDT13, MRPS16, ENSG00000227540, BMS1P4-AGAP5, GLUD1P3, BMS1P4, ENSG00000290737, PLAU, KAT6B, COMTD1, ENSG00000272692, AC010997.5,
RNU1-19P, ATAD1, CFL1P1, PCGF5, CPEB3, MARCHF5, KIF11, EXOC6, CEP55, TCTN3, ARHGAP19, ARHGAP19-SLIT1, ANKRD2, ENTPD7, AL133353.1, BLOC1S2, LZTS2, SFXN3, PDZD7, KAZALD1, KAZALD1-DT, ARMH3, ACTR1A, CNNM2, LOC107984265
